microRNA set: protein localization to photoreceptor outer segment (GO:1903546)
Species: Homo sapiens
Database: miEAA, GO Annotations indirect mature

microRNAs (27):
- hsa-miR-3670
- hsa-miR-1226-5p
- hsa-miR-3065-3p
- hsa-miR-6734-5p
- hsa-miR-1199-5p
- hsa-miR-4304
- hsa-miR-338-3p
- hsa-miR-6127
- hsa-miR-766-3p
- hsa-miR-6871-3p
- hsa-miR-6834-5p
- hsa-miR-6760-5p
- hsa-miR-451b
- hsa-miR-6751-3p
- hsa-miR-6129
- hsa-miR-3126-5p
- hsa-miR-4510
- hsa-miR-545-3p
- hsa-miR-6130
- hsa-miR-6133
- hsa-miR-4530
- hsa-miR-98-5p
- hsa-miR-4657
- hsa-miR-4491
- hsa-miR-7-5p
- hsa-miR-4303
- hsa-miR-6875-5p
